positive regulation of endopeptidase activity
Homo sapiens, Harmonizome dataset GO Biological Process Annotations 2025

Any process that increases the frequency, rate or extent of endopeptidase activity, the endohydrolysis of peptide bonds within proteins. (Gene Ontology, GO_0010950)

Link: http://amigo.geneontology.org/amigo/term/GO:0010950
Set type: biological process
Association: gene-biological process associations from curated gene annotations
Measurement: association by literature curation

Genes (9):
- VSIR (V-set immunoregulatory receptor)
- SEMG1 (semenogelin 1)
- PRG2 (proteoglycan 2, pro eosinophil major basic protein)
- PRELID1 (PRELI domain containing 1)
- SERPINB3 (serpin family B member 3)
- SEMG2 (semenogelin 2)
- CR1 (complement C3b/C4b receptor 1 (Knops blood group))
- STAT3 (signal transducer and activator of transcription 3)
- PSENEN (presenilin enhancer, gamma-secretase subunit)
